Gene list: PMC2805685__F11
Species: Homo sapiens
Database: Harmonizome dataset PFOCR Pathway Figure Associations 2023
Description: Reconstruct part of KEGG pathway by our method (Pathway Figure Optical Character Recognition, )
Study: PMC2805685
Link: https://pfocr.wikipathways.org/figures/PMC2805685__F11.html
Set type: pathway

Genes (13):
- ALG10 (ALG10 alpha-1,2-glucosyltransferase)
- ARNT (aryl hydrocarbon receptor nuclear translocator)
- ATF2 (activating transcription factor 2)
- BCL2 (BCL2 apoptosis regulator)
- E2F3 (E2F transcription factor 3)
- EGFR (epidermal growth factor receptor)
- HSF2 (heat shock transcription factor 2)
- NFKB1 (nuclear factor kappa B subunit 1)
- PDK1 (pyruvate dehydrogenase kinase 1)
- PIK3CB (phosphatidylinositol-4,5-bisphosphate 3-kinase catalytic subunit beta)
- RUNX1 (RUNX family transcription factor 1)
- STAT1 (signal transducer and activator of transcription 1)
- YY1 (YY1 transcription factor)
